GO term: male germ cell nucleus
Species: Macaca mulatta
Database: Gene Ontology annotations
Description: The nucleus of a male germ cell, a reproductive cell in males.
Identifier: GO:0001673
Synonyms: male germ-cell nucleus
Parent terms: is a germ cell nucleus
Aspect: cellular component
Evidence codes: IBA biological aspect of ancestor; IEA electronic annotation

Genes annotated directly (3):
- ACTL7A (actin like 7A): is active in, IBA | located in, IEA
- SYCP1 (synaptonemal complex protein 1): is active in, IBA | located in, IEA
- TNP1 (transition protein 1): is active in, IBA

Genes annotated directly: located in, IEA (8):
- STAG3 (STAG3 cohesin complex component)
- TOPBP1 (DNA topoisomerase II binding protein 1)
- MLH1 (mutL homolog 1)
- H2AX (H2A.X variant histone)
- TRIP13 (thyroid hormone receptor interactor 13)
- REC8 (REC8 meiotic recombination protein)
- TCFL5 (transcription factor like 5)
- TERF2 (telomeric repeat binding factor 2)
